# long-chain fatty acid metabolic process

Organism: Macaca mulatta
Source: Gene Ontology annotations
Aspect: biological process
Evidence codes: IBA biological aspect of ancestor; IEA electronic annotation; ISS sequence or structural similarity

The chemical reactions and pathways involving a long-chain fatty acid. A long-chain fatty acid has an aliphatic tail containing 13 to 22 carbons.

Genes annotated directly (3):
- CYP4F11 (cytochrome P450 family 4 subfamily F member 11): involved in, ISS
- SLC27A5 (solute carrier family 27 member 5): involved in, IBA
- ACOT6 (acyl-CoA thioesterase 6): involved in, IBA

Genes annotated directly: involved in, IEA; IBA (5):
- ACSL1 (acyl-CoA synthetase long chain family member 1)
- ACSL4 (acyl-CoA synthetase long chain family member 4)
- SLC27A1 (solute carrier family 27 member 1)
- SLC27A2 (solute carrier family 27 member 2)
- SLC27A4 (solute carrier family 27 member 4)

Genes annotated directly: involved in, IEA (8):
PNPLA3, CYP1A1, CPT2, ACSBG1, CPT1A, ACSBG2, ACSL5, ALOX5

Genes annotated directly: involved in, IBA; IEA (5):
ACAD9, ACSL3, ACSL6, SLC27A3, SLC27A6

Further genes annotated to more specific terms (62):
A0A5F7ZH34, A0A5F7ZNA4, ABCD1, ABCD3, ACADL, ACOT7, ADTRP, AIG1, ALOX12, ALOX12B, ALOX15, ALOXE3, ASAH2, CTHRC1, CYP1B1, CYP2A23, CYP2A24, CYP2A29, CYP2B6, CYP2C18, CYP2C19, CYP2C76, CYP2C8, CYP2D6, CYP2E1,
CYP2G2, CYP2J2, CYP2S1, CYP2U1, CYP4A11, CYP4A45, CYP4F8, DAGLA, DAGLB, ELOVL6, EPHX1, F6Z1B3, F7BC73, GPX1, GPX4, GSTM2, GSTM4, GSTP1, HACL1, LOC114675607, LOC678688, LOC678691, LOC711690, LOC713683, LOC719317,
LTC4S, MGLL, PLA2G4A, PNPLA8, PRXL2B, PTGDS, PTGES, PTGES2, PTGES3, PTGIS, PTGS1, PTGS2

Identifier: GO:0001676
Synonyms: long-chain fatty acid metabolism
Parent terms: is a fatty acid metabolic process
Child terms with annotated genes: arachidonate metabolic process (49); leukotriene B4 metabolic process (3); long-chain fatty acid catabolic process (5); long-chain fatty acid biosynthetic process (14); linoleic acid metabolic process (10); leukotriene A4 metabolic process (2); phytanic acid metabolic process (2); lipoxin A4 metabolic process (1); lipoxin B4 metabolic process (1)
